Organism: Caenorhabditis elegans
Source: WormBase anatomy annotations

Genes expressed here (14):
- apx-1 (Anterior pharynx in excess protein 1;Delta-like protein;EGF-like domain-containing protein): WBPaper00002479
- ftt-2 (14-3-3 domain-containing protein;14-3-3-like protein 2): WBPaper00002793
- gld-1 (Female germline-specific tumor suppressor gld-1): WBPaper00002610
- glp-1 (glp-1/Notch intracellular domain): WBPaper00001941
- hcp-3 (Histone H3-like centromeric protein hcp-3): uncertain, WBPaper00005281
- inx-3 (Innexin-3): WBPaper00005835
- mes-3 (Polycomb protein mes-3): WBPaper00005019
- mom-2 (Protein mom-2): WBPaper00050597
- mrg-1 (Mortality factor related protein 1): WBPaper00028985
- nhr-2 (Nuclear hormone receptor family member nhr-2): WBPaper00002779
- plp-1 (Transcriptional activator plp-1): WBPaper00032400
- scc-1 (Sister chromatid cohesion protein 1): WBPaper00005937
- sun-1 (Sun domain-containing protein 1): WBPaper00006526
- ten-1 (EGF-like domain-containing protein;Teneurin-1;Tox-GHH domain-containing protein): WBPaper00025239

Structure: ABpr
embryonic cell
Identifier: WBbt:0006422
Parent terms: is a embryonic cell
